microRNA set: RP11-498C9.16
Species: Homo sapiens
Database: miEAA, NPInter precursor

microRNAs (1):
- hsa-mir-448
